Organism: Homo sapiens
Source: miEAA, miRTarBase mature

microRNAs (22):
hsa-miR-4324, hsa-miR-4520-3p, hsa-miR-99b-5p, hsa-miR-148b-3p, hsa-let-7c-3p, hsa-miR-6757-3p, hsa-miR-3654, hsa-miR-6838-3p, hsa-miR-141-3p, hsa-miR-5692a, hsa-miR-200a-3p, hsa-miR-1200, hsa-miR-496, hsa-miR-513b-3p, hsa-miR-197-3p, hsa-miR-759, hsa-miR-1303, hsa-miR-5093, hsa-miR-654-3p, hsa-miR-544b, hsa-miR-5007-5p, hsa-miR-4638-3p

microRNA set: H2AFZ
